Organism: Homo sapiens
Source: Enrichr library PhenGenI Association 2021
Set type: genes mapped to variants associated with a trait
Resource: https://www.ncbi.nlm.nih.gov/gap/phegeni

Genes (14):
- TREH (trehalase)
- TGFB2 (transforming growth factor beta 2)
- SUPT3H (SPT3 homolog, SAGA and STAGA complex component)
- SUMO2P4 (SUMO2 pseudogene 4)
- RUNX2 (RUNX family transcription factor 2)
- PIK3R1 (phosphoinositide-3-kinase regulatory subunit 1)
- DDX6 (DEAD-box helicase 6)
- SLBP (stem-loop histone mRNA binding protein)
- LYPLAL1 (lysophospholipase like 1)
- MIR4642 (microRNA 4642)
- HAO1 (hydroxyacid oxidase 1)
- TGFA (transforming growth factor alpha)
- SRSF10P2 (serine and arginine rich splicing factor 10 pseudogene 2)
- DOT1L (DOT1 like histone lysine methyltransferase)

Gene set: Cartilage
